# ECTODERMAL DYSPLASIA 10B, HYPOHIDROTIC/HAIR/TOOTH TYPE, AUTOSOMAL RECESSIVE

Organism: Homo sapiens
Source: DisGeNET, all sources
Class: Disease or Syndrome

Score 0.3 or more (1):
EDAR

Score 0.1 to 0.3 (2):
EDARADD, EDA

Score below 0.1, mostly text-mined (22):
- TRAF6 (TNF receptor associated factor 6)
- WNT10A (Wnt family member 10A)
- FN1 (fibronectin 1)
- TNF (tumor necrosis factor)
- GJB6 (gap junction protein beta 6)
- ACACA (acetyl-CoA carboxylase alpha)
- CD38 (CD38 molecule)
- CDC42 (cell division cycle 42)
- EGF (epidermal growth factor)
- GJA1 (gap junction protein alpha 1)
- GJB2 (gap junction protein beta 2)
- KRT19 (keratin 19)
- LYZ (lysozyme)
- RAC1 (Rac family small GTPase 1)
- MAP3K7 (mitogen-activated protein kinase kinase kinase 7)
- NR2C2 (nuclear receptor subfamily 2 group C member 2)
- HSP90B2P (heat shock protein 90 beta family member 2, pseudogene)
- IKBKG (inhibitor of nuclear factor kappa B kinase regulatory subunit gamma)
- BMS1 (BMS1 ribosome biogenesis factor)
- GCA (grancalcin)
- SLC17A5 (solute carrier family 17 member 5)
- MIRLET7B (microRNA let-7b)

UMLS: C3887494
